Set: kinesin complex (GO:0005871)
Species: Caenorhabditis elegans
Database: WormEnrichr library Coexpression Predicted GO Cellular Component 2018
Set type: genes predicted for the term from their co-expression with genes already linked to it

Genes (141):
R06F6.8, tra-2, ten-1, egg-5, fmi-1, dop-5, nhl-2, chc-1, smg-1, unc-10, trk-1, plx-2, egl-2, cmtr-1, daf-2, tftc-1, uso-1, atm-1, toe-1, let-711, sel-2, let-765, Y54E10A.11, apc-17, znfx-1,
unc-80, R05D3.12, mpz-1, pole-1, hsp-90, plx-1, clk-2, phka-1, mapk-15, klp-16, sax-7, dna-2, klp-18, cin-4, zfr-1, scc-2, aars-1, jnk-1, set-16, pad-1, mtm-1, ama-1, unc-79, set-9, rrf-3,
nmy-2, eel-1, dcaf-1, tbc-8, itsn-1, smc-6, lin-5, hipr-1, aspm-1, rpoa-1, morc-1, unc-16, agef-1, rde-1, hpo-11, zyg-8, zyg-9, met-2, csp-1, zfp-1, egl-27, gcn-2, mel-28, trr-1, alkb-8,
phkb-1, dhc-1, F46F11.1, syg-1, klp-19, che-3, catp-6, klp-15, utp-20, nrde-2, let-716, cls-2, cbp-1, pis-1, gcy-8, wrn-1, qui-1, fln-1, scc-3, prg-1, ubxn-3, mep-1, tag-151, him-1, atl-1,
unc-31, lat-1, ssl-1, unc-73, ubr-4, unc-26, che-12, frm-1, scd-2, dkf-2, ocrl-1, ceh-44, vps-15, snrp-200, hcp-1, lin-13, pmr-1, jmjd-1.2, par-4, nog-1, prp-8, let-363, osm-3, klp-7, ser-3,
unc-77, top-3B, F54B3.1, tcer-1, rme-8, smc-4, vab-1, hsp-110, gop-1, rabx-5, chk-2, ben-1, chkr-2, rpm-1, unc-40, apc-1
